Organism: Homo sapiens
Source: Enrichr library Rare Diseases AutoRIF Gene Lists
Set type: genes associated with a disease
Resource: https://amp.pharm.mssm.edu/geneshot/

Genes (119):
- ABO (ABO, alpha 1-3-N-acetylgalactosaminyltransferase and alpha 1-3-galactosyltransferase)
- ABR (ABR activator of RhoGEF and GTPase)
- ACE (angiotensin I converting enzyme)
- ADO (2-aminoethanethiol dioxygenase)
- AFM (afamin)
- AGA (aspartylglucosaminidase)
- ALAD (aminolevulinate dehydratase)
- ALB (albumin)
- ANG (angiogenin)
- APC (APC regulator of Wnt signaling pathway)
- ARC (activity regulated cytoskeleton associated protein)
- ASL (argininosuccinate lyase)
- B2M (beta-2-microglobulin)
- BAD (BCL2 associated agonist of cell death)
- BAX (BCL2 associated X, apoptosis regulator)
- BCR (BCR activator of RhoGEF and GTPase)
- BID (BH3 interacting domain death agonist)
- BIK (BCL2 interacting killer)
- BORA (BORA aurora kinase A activator)
- C2 (complement C2)
- C3 (complement C3)
- C6 (complement C6)
- CA2 (carbonic anhydrase 2)
- CAD (carbamoyl-phosphate synthetase 2, aspartate transcarbamylase, and dihydroorotase)
- CASP3 (caspase 3)
- CASP8 (caspase 8)
- CAST (calpastatin)
- CD14 (CD14 molecule)
- CD19 (CD19 molecule)
- CD2 (CD2 molecule)
- CD27 (CD27 molecule)
- CD28 (CD28 molecule)
- CD4 (CD4 molecule)
- CD40 (CD40 molecule)
- CD5 (CD5 molecule)
- CD69 (CD69 molecule)
- CD80 (CD80 molecule)
- CD86 (CD86 molecule)
- CHIT1 (chitinase 1)
- CIC (capicua transcriptional repressor)
- CPM (carboxypeptidase M)
- CTLA4 (cytotoxic T-lymphocyte associated protein 4)
- CXCL12 (C-X-C motif chemokine ligand 12)
- CXCR1 (C-X-C motif chemokine receptor 1)
- DDT (D-dopachrome tautomerase)
- DHFR (dihydrofolate reductase)
- DST (dystonin)
- EPX (eosinophil peroxidase)
- F10 (coagulation factor X)
- F3 (coagulation factor III, tissue factor)
- F5 (coagulation factor V)
- FAS (Fas cell surface death receptor)
- FGG (fibrinogen gamma chain)
- FLT4 (fms related receptor tyrosine kinase 4)
- FOS (Fos proto-oncogene, AP-1 transcription factor subunit)
- FOXP3 (forkhead box P3)
- GAN (gigaxonin)
- GAPDH (glyceraldehyde-3-phosphate dehydrogenase)
- GATA3 (GATA binding protein 3)
- GLA (galactosidase alpha)
- HLA-B (major histocompatibility complex, class I, B)
- ICAM1 (intercellular adhesion molecule 1)
- IL10 (interleukin 10)
- IL13 (interleukin 13)
- IL2RA (interleukin 2 receptor subunit alpha)
- IL3 (interleukin 3)
- IL4 (interleukin 4)
- IL5 (interleukin 5)
- ITCH (itchy E3 ubiquitin protein ligase)
- KDR (kinase insert domain receptor)
- KIT (KIT proto-oncogene, receptor tyrosine kinase)
- KY (kyphoscoliosis peptidase)
- LBP (lipopolysaccharide binding protein)
- LEPR (leptin receptor)
- MAK (male germ cell associated kinase)
- MAL (mal, T cell differentiation protein (MAL blood group))
- MARCO (macrophage receptor with collagenous structure)
- MARS1 (methionyl-tRNA synthetase 1)
- MBP (myelin basic protein)
- MCAM (melanoma cell adhesion molecule)
- MFF (mitochondrial fission factor)
- MICA (MHC class I polypeptide-related sequence A)
- MIF (macrophage migration inhibitory factor)
- MIP (major intrinsic protein of lens fiber)
- MPO (myeloperoxidase)
- MYD88 (MYD88 innate immune signal transduction adaptor)
- NEB (nebulin)
- NODAL (nodal growth differentiation factor)
- NOS2 (nitric oxide synthase 2)
- PALM (paralemmin)
- PAM (peptidylglycine alpha-amidating monooxygenase)
- PIP (prolactin induced protein)
- PIR (pirin)
- POR (cytochrome p450 oxidoreductase)
- RAN (RAN, member RAS oncogene family)
- REN (renin)
- RHO (rhodopsin)
- RIOX2 (ribosomal oxygenase 2)
- SMS (spermine synthase)
- SPN (sialophorin)
- SPX (spexin hormone)
- SRI (sorcin)
- STAR (steroidogenic acute regulatory protein)
- STH (saitohin)
- TBX21 (T-box transcription factor 21)
- TERT (telomerase reverse transcriptase)
- TGFB1 (transforming growth factor beta 1)
- TLE5 (TLE family member 5, transcriptional modulator)
- TLR1 (toll like receptor 1)
- TLR2 (toll like receptor 2)
- TLR3 (toll like receptor 3)
- TLR4 (toll like receptor 4)
- TLR6 (toll like receptor 6)
- TLR9 (toll like receptor 9)
- TNF (tumor necrosis factor)
- TPM3 (tropomyosin 3)
- TYR (tyrosinase)
- UBC (ubiquitin C)
- VEGFC (vascular endothelial growth factor C)

Gene set: Lymphatic filariasis
